# PMC7367319-12864 2020 6855 MOESM1 ESM.xls-FvsS Deg Down-Gene Name

Organism: Homo sapiens
Source: Enrichr library Rummagene signatures
Set type: gene sets mined from supplementary tables of open-access papers
Resource: https://rummagene.com/

Labelled down (418):
ENPP4, AMH, TOX2, RSPO1, CBLN4, KCNIP1, POPDC3, PROCA1, RBP3, SLC5A3, PABPN1L, C2, LRP2, KLHDC7A, GRB14, GTSF1L, SYPL1, SEMA4B, BCL2L11, ABCA1, KERA, ABCB9, DAZL, TMEM37, GRPR,
SFRP2, PIK3IP1, TRIM2, KCNH1, SLC12A8, KCNN1, CA9, P3H2, CCDC82, BHLHE41, TRIM63, AQP3, DNAH3, TPTE2, NDRG1, IRAG2, BBS10, SEMA5A, LPO, RETREG1, ATP8A2, RHOBTB3, NGFR, IGF2R, BTC,
DAZ4, LRFN2, ESRP1, DUSP26, TGS1, BMF, DGAT2, PNPLA1, TACR1, LNPK, SLC2A9, LINGO2, CD8B2, POU4F3, DBX2, VAT1L, MADD, MAP6, AGT, CKS2, PLCL2, GLUL, GRIA4, TUSC3, SLC16A6,
TM7SF3, SCRN2, ST8SIA2, SIDT1, ALDOB, CCNA1, UBE2QL1, DNAJC12, RASSF6, MCF2L, SH2D4A, ENHO, ELAVL2, PNRC1, IFITM1, SLC30A2, GCNT2, SLC35G1, GRIA2, CA8, ADH1A, NR0B1, ARHGAP24, SLC15A5, PRLR,
PPFIBP2, WNT6, EFHC2, B3GAT2, KCNF1, FREM1, EIF4E1B, LHFPL3, GEM, APOA5, MYCLP1, GDPD2, AVPR2, LIX1, PCMTD2, KCNA1, STK31, CPEB1, CREBRF, SLC39A12, BTG4, CXCR4, SEZ6L, B4GALNT3, WIF1,
FOXL1, GDF9, DPP10, MYO1H, NTMT2, SLC15A1, MCIDAS, LHX3, GRIN2B, MAEL, SMIM5, PPEF1, USP35, FANCE, ADH1B, SFT2D2, USH2A, KSR2, KCNK2, TBX20, NOG, A4GALT, KCNH4, MEIOC, PRR16,
HGF, IRF6, CNMD, RGMB, GRM7, FOXO1, IGF2BP2, SOX3, MYOC, TBPL2, OTUD7A, ADGB, ARHGEF5, IGSF21, EOMES, GREM2, HOXD11, SPTBN2, COL25A1, HOMER2, PAPOLG, RNF152, TMCC3, ONECUT3, VRTN,
SHANK2, ACSBG1, TAT, ADAMTS20, DNM1, ADCY1, PCSK2, MYOZ1, SPRN, COL24A1, SLCO1B1, ZBTB32, GPR37L1, TFCP2L1, PGM2L1, KLF15, CCDC92B, CRYAB, ARHGAP40, SHISA9, CFAP221, NXPH2, BORCS6, IL1RAPL1, CAPRIN2,
DEPP1, SNTG1, DCX, TMEM184A, ADAMTS13, BLVRA, CDH15, OCLN, ABCB5, DAZ1, CD24, TMEM132D, DOCK3, ZP2, FST, MAP6D1, OVCH2, STAP2, CASZ1, WT1, DPF3, ZAR1, TRIM71, BMP15, SLAIN1,
CDH3, KPNA7, RBPJL, SLITRK6, MBLAC2, SLC6A17, KIF6, PLIN3, BEND4, ARHGAP44, KIAA0408, ST6GALNAC1, CEMIP, F11, CUTA, BTBD6, PCSK1, MAP7, LRIT1, COL13A1, MYL2, CUX2, CNDP1, WSCD1, DRC11,
RGS5, CD2, AXIN2, TMEM116, TPTE, CAPN6, SPAG16, IRS2, DRD3, HS3ST5, JAML, SEMA4D, MOS, CFAP58, TMEM243, PTCH2, GALR2, STXBP5L, DENND5B, LHX8, CFAP74, DHDH, DGKQ, PTRHD1, SGK2,
ITIH5, NPC1, PARP14, CITED2, RNF128, RGS7, COQ8A, CNTN3, CLDN11, SYCP2L, BIRC7, FGF20, ISLR, CCNO, VLDLR, TLL1, INKA2, PPP1R14C, TESC, RTN4R, FZD5, CD8B, CA10, FGF13, CDH19,
VWA2, KDF1, CCDC17, SLCO1B7, IL13RA1, TMEM130, MYO5B, VEGFD, TRIM36, TMEM174, TSPAN10, ADAD1, DBH, DAZ2, CALHM4, SRCIN1, MPZL3, H1-8, SYN2, ACE, DTHD1, TENT5C, SGPP2, WEE2, TH,
NKAIN2, FRMPD4, NOS1, SERTM1, GARIN2, PTTG1IP, PTGDS, GCNT3, MBP, OVOL2, NPPA, SESN2, PCGF2, ARHGAP12, RAD51AP2, B3GNT7, ETNPPL, CRTAC1, ANO1, PDK4, SEMA6D, HPGD, MYCL, SERTM2, CHAT,
MYORG, RGS16, SFRP5, HS3ST3B1, CPXM2, MAPKAPK3, ABCA8, AOAH, RET, SLCO1B3, CPSF4L, DRGX, WASF3, SLC29A4, ADH1C, MYOT, NDST4, CBLN1, KCNA2, NEIL2, HTR3A, CBX7, EDN2, PKD2L2, CYP2D6,
PODXL2, ELMOD1, POPDC1, TDRD1, IFITM3, MLPH, CYP27A1, FOXD3, MNX1, TRPC5, TUT7, FAM163B, ESR2, GPAT2, NMNAT3, FGFBP3, OPCML, SH3TC1, PHF21B, MAP1B, PLN, CHST1, HAPLN3, CLDN2, GRTP1,
PLCL1, DAZ3, MC5R, FGFR3, SYTL5, BACH2, ZAR1L, HHIP, GADD45G, PCMTD1, NKX6-2, HEPH, TRIM29, MMEL1, EPCAM, PPP1R1B, FBXO43, CYP2D7

Study: PMC7367319
